GW778894X
Homo sapiens, DSigDB

Evidence: kinase inhibitor profiling, GSK panel

Targets (14):
- GSK3B (glycogen synthase kinase 3 beta): 11.92% of control activity at 1uM
- DYRK1A (dual specificity tyrosine phosphorylation regulated kinase 1A): 13.63% of control activity at 1uM
- CDK3 (cyclin dependent kinase 3): 0.14% of control activity at 1uM
- CDK5 (cyclin dependent kinase 5): 12.98% of control activity at 1uM
- HIPK1 (homeodomain interacting protein kinase 1): 10.68% of control activity at 1uM
- GSK3A (glycogen synthase kinase 3 alpha): 14.69% of control activity at 0.1uM; 10.53% of control activity at 1uM
- CLK2 (CDC like kinase 2): 1.14% of control activity at 0.1uM; 3.06% of control activity at 1uM
- DYRK1B (dual specificity tyrosine phosphorylation regulated kinase 1B): 13.45% of control activity at 1uM
- HIPK4 (homeodomain interacting protein kinase 4): 11.87% of control activity at 1uM
- NTRK3 (neurotrophic receptor tyrosine kinase 3): 12.45% of control activity at 1uM
- KIT (KIT proto-oncogene, receptor tyrosine kinase): -0.33% of control activity at 1uM; 11.5% of control activity at 1uM
- CDK1 (cyclin dependent kinase 1): 10.75% of control activity at 1uM
- AURKC (aurora kinase C): 3.33% of control activity at 1uM
- CDK2 (cyclin dependent kinase 2): 10.15% of control activity at 0.1uM; -21.14% of control activity at 1uM; 12.76% of control activity at 1uM
